Organism: Rattus norvegicus
Source: TISSUES (Jensen lab), knowledge channel; confidence from 1 to 5
Aspect: BrendaTissueOBO

Genes annotated directly: confidence 4, UniProtKB-RC (7):
Plec, Mt3, Gdnf, Nes, Pigl, Gapdh, Vegfa

Further genes annotated to more specific terms (1):
Top1

Term: astrocytoma cell
A tumor cell composed of astrocytes; it is the most common type of primary brain tumor and is also found throughout the central nervous system. One classification groups astrocytomas according to their histologic appearance and distinguishes pilocytic, protoplasmic, gemistocytic, and fibrillary types. Another classification groups them in order of increasing malignancy as Grade I, Grade II, Grade III, and Grade IV types.
Identifier: BTO:0000100
Parent terms: is a glioma cell
Child terms with annotated genes: glioblastoma cell (1)
